AP3S1
Homo sapiens, Enrichr library BioPlex 2017

Set type: proteins that physically interact with the named protein or belong to its complex
Resource: http://bioplex.hms.harvard.edu/

Genes (27):
- AGK (acylglycerol kinase)
- AGO3 (argonaute RISC catalytic component 3)
- AP3B1 (adaptor related protein complex 3 subunit beta 1)
- AP3B2 (adaptor related protein complex 3 subunit beta 2)
- AP3D1 (adaptor related protein complex 3 subunit delta 1)
- AP3M1 (adaptor related protein complex 3 subunit mu 1)
- AP3M2 (adaptor related protein complex 3 subunit mu 2)
- DHRS2 (dehydrogenase/reductase 2)
- DTNBP1 (dystrobrevin binding protein 1)
- FBXO11 (F-box protein 11)
- FNDC3A (fibronectin type III domain containing 3A)
- ICAM1 (intercellular adhesion molecule 1)
- IGSF6 (immunoglobulin superfamily member 6)
- IRGC (immunity related GTPase cinema)
- KLK11 (kallikrein related peptidase 11)
- KLK5 (kallikrein related peptidase 5)
- MUC20 (mucin 20, cell surface associated)
- PMEL (premelanosome protein)
- RABL6 (RAB, member RAS oncogene family like 6)
- RNF13 (ring finger protein 13)
- RNF167 (ring finger protein 167)
- SPG7 (SPG7 matrix AAA peptidase subunit, paraplegin)
- TMEM63A (transmembrane protein 63A)
- TPCN2 (two pore segment channel 2)
- VSIG1 (V-set and immunoglobulin domain containing 1)
- VSIG4 (V-set and immunoglobulin domain containing 4)
- ZYG11B (zyg-11 family member B, cell cycle regulator)
